microRNA set: regulation of rRNA processing (GO:2000232)
Species: Homo sapiens
Database: miEAA, GO Annotations indirect mature

microRNAs (27):
hsa-miR-1-3p hsa-miR-101-3p hsa-miR-101-5p hsa-miR-106b-5p hsa-miR-151a-3p hsa-miR-3154 hsa-miR-329-5p hsa-miR-342-5p hsa-miR-3681-5p hsa-miR-4434 hsa-miR-4499 hsa-miR-4516 hsa-miR-4531 hsa-miR-532-3p hsa-miR-5703 hsa-miR-582-5p hsa-miR-6077 hsa-miR-6080 hsa-miR-6124 hsa-miR-615-3p hsa-miR-6770-5p hsa-miR-6840-3p hsa-miR-6849-5p hsa-miR-7515 hsa-miR-873-3p
hsa-miR-9500 hsa-miR-98-5p
